# response to lipid (GO:0033993)

Organism: Mus musculus
Source: miEAA, GO Annotations indirect mature

microRNAs (19):
mmu-let-7b-5p, mmu-miR-125b-5p, mmu-miR-142a-5p, mmu-miR-146a-5p, mmu-miR-1971, mmu-miR-1981-5p, mmu-miR-19b-3p, mmu-miR-201-5p, mmu-miR-24-3p, mmu-miR-27a-3p, mmu-miR-27b-3p, mmu-miR-29a-3p, mmu-miR-324-3p, mmu-miR-329-3p, mmu-miR-33-5p, mmu-miR-340-5p, mmu-miR-362-3p, mmu-miR-376a-3p, mmu-miR-466i-3p
